GO term: nucleoside transmembrane transporter activity, against a concentration gradient
Species: Candida tropicalis MYA-3404
Database: Gene Ontology annotations
Description: Enables the transfer of a nucleoside, from one side of a membrane to the other, up a concentration gradient.
Identifier: GO:0010174
Synonyms: concentrative nucleoside transporter activity
Parent terms: is a nucleoside transmembrane transporter activity; is a secondary active transmembrane transporter activity
Aspect: molecular function
Evidence codes: IEA electronic annotation

Genes annotated directly (1):
- CNT (Cntp): enables, IEA
